Organism: Drosophila melanogaster
Source: FlyEnrichr library GO Biological Process 2018
Set type: genes annotated to a Gene Ontology biological process

Genes (11):
Adat1, Dis3l2, PheRS-m, Pop1, Pop4, Pop5, Rpp20, Rpp21, Rpp30, THG, TyrRS-m

Gene list: tRNA metabolic process (GO:0006399)
